Set: GABPA
Species: Homo sapiens
Database: Harmonizome dataset JASPAR Predicted Transcription Factor Targets
Description: GA binding protein transcription factor, alpha subunit 60kDa. This gene encodes one of three GA-binding protein transcription factor subunits which functions as a DNA-binding subunit. Since this subunit shares identity with a subunit encoding the nuclear respiratory factor 2 gene, it is likely involved in activation of cytochrome oxidase expression and nuclear control of mitochondrial function. This subunit also shares identity with a subunit constituting the transcription factor E4TF1, responsible for expression of the adenovirus E4 gene. Because of its chromosomal localization and ability to form heterodimers with other polypeptides, this gene may play a role in the Down Syndrome phenotype. Two transcript variants encoding the same protein have been found for this gene. [provided by RefSeq, Oct 2010] (NCBI Entrez Gene Database, 2551)
Link: http://www.ncbi.nlm.nih.gov/gene/2551
Set type: transcription factor
Association: target gene-transcription factor associations predicted using known transcription factor binding site motifs
Measurement: association by computational motif search

Genes (7):
PROSER2 VAMP7 PRSS35 CCL28 ATP6V0A2 SPTLC1 EEIG1
